Pathway Commons Protein-Protein Interactions
Organism: Homo sapiens
Source: Harmonizome
Protein-protein interactions from low-throughput or high-throughput studies aggregated by Pathway Commons from the following databases: Reactome, NCI Pathways, PhosphoSite, HumanCyc, HPRD, PANTHER, DIP, BioGRID, IntAct, BIND, Transfac, MiRTarBase, Drugbank, Recon X, Comparative Toxicogenomics Database, and KEGG

FRMD8: APP, ELAVL1, IKBKG, NRF1, UBC
  FERM domain containing 8.  (NCBI Entrez Gene Database, 83786)
ENTPD5: NRF1, PRKCA
  ectonucleoside triphosphate diphosphohydrolase 5. The protein encoded by this gene is similar to E-type nucleotidases (NTPases)/ecto-ATPase/apyrases. NTPases, such as CD39, mediate catabolism of extracellular nucleotides. ENTPD5 contains 4 apyrase-conserved regions which is characteristic of NTPases. [provided by RefSeq, Jan 2009] (NCBI Entrez Gene Database, 957)
BLID: BCL2, BCL2L1
  BH3-like motif containing, cell death inducer. This gene encodes a BH3-like motif containing protein involved in cell death. The encoded protein may induce apoptosis in a caspase-dependent manner. The protein is localized in both the cytoplasm and the mitochondrion. [provided by RefSeq, Aug 2011] (NCBI Entrez Gene Database, 414899)
POSTN: TRAPPC2L
  periostin, osteoblast specific factor.  (NCBI Entrez Gene Database, 10631)
IGFBPL1: NRF1
  insulin-like growth factor binding protein-like 1.  (NCBI Entrez Gene Database, 347252)
LGI4: NRF1
  leucine-rich repeat LGI family, member 4.  (NCBI Entrez Gene Database, 163175)
ZNF696: ELAVL1
  zinc finger protein 696.  (NCBI Entrez Gene Database, 79943)
LRRC31: HNF1A
  leucine rich repeat containing 31.  (NCBI Entrez Gene Database, 79782)
CBWD5: UBC, UBE2E1
  COBW domain containing 5.  (NCBI Entrez Gene Database, 220869)
IGFN1: KY
  immunoglobulin-like and fibronectin type III domain containing 1.  (NCBI Entrez Gene Database, 91156)
MBNL3: SRPK1, UBC
  muscleblind-like splicing regulator 3. This gene encodes a member of the muscleblind-like family of proteins. The encoded protein may function in regulation of alternative splicing and may play a role in the pathophysiology of myotonic dystrophy. Alternatively spliced transcript variants have been described. [provided by RefSeq, Dec 2009] (NCBI Entrez Gene Database, 55796)
TRIM62: NRF1, SKIL, SMAD2, SMAD3, UBC
  tripartite motif containing 62.  (NCBI Entrez Gene Database, 55223)
KCNK1: ELAVL1, SENP1, SUMO1, TCIRG1, UBC, UBE2I
  potassium channel, two pore domain subfamily K, member 1. This gene encodes one of the members of the superfamily of potassium channel proteins containing two pore-forming P domains. The product of this gene has not been shown to be a functional channel, however, it may require other non-pore-forming proteins for activity. [provided by RefSeq, Jul 2008] (NCBI Entrez Gene Database, 3775)
EXD3: CUL1, DAZAP2, PLSCR1
  exonuclease 3'-5' domain containing 3.  (NCBI Entrez Gene Database, 54932)
SBSPON: B3GLCT, POFUT2
  somatomedin B and thrombospondin, type 1 domain containing.  (NCBI Entrez Gene Database, 157869)
PPP1R21: CUL2, PPP1CA, SH3GL2, TXNDC5, ZDHHC17
  protein phosphatase 1, regulatory subunit 21.  (NCBI Entrez Gene Database, 129285)
TMEM141: NELFE, NRF1
  transmembrane protein 141.  (NCBI Entrez Gene Database, 85014)
ZNF610: CDC37, NRF1, UBC
  zinc finger protein 610.  (NCBI Entrez Gene Database, 162963)
ZNF479: UBC
  zinc finger protein 479.  (NCBI Entrez Gene Database, 90827)
CBWD3: UBC, UBE2E1
  COBW domain containing 3.  (NCBI Entrez Gene Database, 445571)
IFITM2: CDK2, HNF4A, PTCD3, UBC, UPF3A
  interferon induced transmembrane protein 2.  (NCBI Entrez Gene Database, 10581)
TMPRSS11E: HNF4A
  transmembrane protease, serine 11E.  (NCBI Entrez Gene Database, 28983)
LRRIQ1: HES4
  leucine-rich repeats and IQ motif containing 1.  (NCBI Entrez Gene Database, 84125)
PARP16: NEDD4, UBC
  poly (ADP-ribose) polymerase family, member 16.  (NCBI Entrez Gene Database, 54956)
ACOT2: PEX5, UBC, ZNF277
  acyl-CoA thioesterase 2. This gene encodes a member of the acyl-CoA thioesterase protein family, and is one of four acyl-CoA hydrolase genes located in a cluster on chromosome 14. Alternative splicing results in multiple transcript variants. [provided by RefSeq, Jan 2012] (NCBI Entrez Gene Database, 10965)
TTC30B: B9D2, INVS
  tetratricopeptide repeat domain 30B.  (NCBI Entrez Gene Database, 150737)
PQLC1: ADH5, UBC
  PQ loop repeat containing 1.  (NCBI Entrez Gene Database, 80148)
SLC35F3: UBC
  solute carrier family 35, member F3.  (NCBI Entrez Gene Database, 148641)
ITFG2: KPTN, NRF1, TNK2
  integrin alpha FG-GAP repeat containing 2.  (NCBI Entrez Gene Database, 55846)
PAPD4: ELAVL1, SOX2
  PAP associated domain containing 4.  (NCBI Entrez Gene Database, 167153)
